Increased DBP
Homo sapiens, Enrichr library Enrichr Users Contributed Lists 2020

Set type: gene lists contributed by users
Resource: https://maayanlab.cloud/Enrichr

Genes (18):
CYP11A1, CXCL3, CXCL16, CXCL10, CXXC5, CYBRD1, CYP19A1, CXCL1, CYB561A3, CXADR, CX3CL1, CYP1B1, CTTN, CYCS, CXCL2, CYP17A1, CUX2, CYP1A1
